# glutathione binding

Organism: Macaca mulatta
Source: Gene Ontology annotations
Aspect: molecular function
Evidence codes: IEA electronic annotation

Binding to glutathione; a tripeptide composed of the three amino acids cysteine, glutamic acid and glycine.

Genes annotated directly: enables, IEA (7):
GSS, GSTM2, GSTM4, LANCL1, MGST2, MMACHC, PTGES

Identifier: GO:0043295
Parent terms: is a anion binding; is a modified amino acid binding; is a oligopeptide binding; is a sulfur compound binding
